Organism: Homo sapiens
Source: Biocyc, Enrichment Map gene sets

Genes (5):
- CYP2C9 (cytochrome P450 family 2 subfamily C member 9)
- EPHX2 (epoxide hydrolase 2)
- EPHX4 (epoxide hydrolase 4)
- EPHX1 (epoxide hydrolase 1)
- EPHX3 (epoxide hydrolase 3)

Pathway: linoleate metabolites biosynthesis
Identifier: PWY-8395
